Curated Gene Ontology annotations of one organism
Evidence codes: ISS sequence or structural similarity

mitochondrial inner membrane (cellular component, GO:0005743)
- MT-CYB (Cytochrome b): located in, ISS

Organism: Alexandromys middendorffii
